Relations of Homo sapiens FAN1 in curated interaction databases, through Pathway Commons

FAN1 interacts with AKR7A2 (IntAct/BioGRID) [PMID 26496610]; ANKLE2 (IntAct/BioGRID) [PMID 26496610]; ANXA7 (BioGRID) [PMID 26496610]; AP2A2 (IntAct/BioGRID) [PMID 26496610]; APEX1 (BioGRID) [PMID 28986522]; BLM (BioGRID) [PMID 25135477]; C1orf52 (IntAct/BioGRID) [PMID 26496610]; CAVIN2 (IntAct/BioGRID) [PMID 26496610]; CCR1 (IntAct/BioGRID) [PMID 28298427]; CD99L2 (IntAct/BioGRID) [PMID 26496610]; DDX39A (BioGRID) [PMID 32393512]; DHX57 (BioGRID) [PMID 25659891]; DSCR9 (IntAct) [PMID 35914814]; FANCD2 (BioGRID) [PMID 20603015, 20603016, 20603073, 24794430, 25135477, 29051491 and 1 more]; FANCG (BioGRID) [PMID 20603015]; FANCI (BioGRID) [PMID 20603015, 34469738]; FBLIM1 (BioGRID) [PMID 27432908]; FSCN1 (IntAct) [PMID 20603015]; GADD45GIP1 (BioGRID) [PMID 27432908]; H3-5 (BioGRID) [PMID 26496610]; H3C1 (IntAct) [PMID 26496610]; H3C10 (IntAct) [PMID 26496610]; H3C11 (IntAct) [PMID 26496610]; H3C12 (IntAct) [PMID 26496610]; H3C2 (IntAct) [PMID 26496610].
FAN1 interacts with H3C3 (IntAct) [PMID 26496610]; H3C4 (IntAct) [PMID 26496610]; H3C6 (IntAct) [PMID 26496610]; H3C7 (IntAct) [PMID 26496610]; H3C8 (IntAct) [PMID 26496610]; HEXA (IntAct/BioGRID) [PMID 26496610]; HSPBP1 (BioGRID) [PMID 27432908]; KPNB1 (BioGRID) [PMID 20603015]; MAP3K7 (BioGRID) [PMID 25659891]; MIER1 (IntAct/BioGRID) [PMID 26496610]; MLH1 (IntAct/BioGRID) [PMID 17148452, 20603015, 20603073, 25659891, 26496610, 27880917 and 4 more]; MLH3 (BioGRID) [PMID 20603073]; NCOA5 (IntAct/BioGRID) [PMID 26496610]; NOP16 (BioGRID) [PMID 27432908]; NUDT16 (BioGRID) [PMID 27432908]; OTUD4 (IntAct/BioGRID) [PMID 27880917]; PCNA (BioGRID) [PMID 20603015, 29051491]; PIK3C2B (IntAct/BioGRID) [PMID 26496610]; PLEKHA8 (IntAct/BioGRID) [PMID 26496610]; PMS1 (IntAct/BioGRID) [PMID 20603015, 20603073, 25659891, 26496610, 27880917]; PMS2 (IntAct/BioGRID) [PMID 17148452, 20603015, 20603073, 25659891, 26496610, 27880917 and 1 more]; PPP2R1A (IntAct/BioGRID) [PMID 26496610]; PRP4K (IntAct/BioGRID) [PMID 26496610]; PSMD11 (IntAct/BioGRID) [PMID 26496610]; RBM34 (BioGRID) [PMID 27432908].
FAN1 interacts with RFC3 (BioGRID) [PMID 20603015]; RFC4 (BioGRID) [PMID 20603015]; RPL36AL (BioGRID) [PMID 27432908]; RPS10P5 (BioGRID) [PMID 27432908]; RPS19BP1 (BioGRID) [PMID 27432908]; SLFN11 (BioGRID) [PMID 33536335]; SSB (BioGRID) [PMID 27432908]; SUB1 (BioGRID) [PMID 27432908]; SUPT5H (IntAct/BioGRID) [PMID 26496610]; TNRC6B (BioGRID) [PMID 25659891]; TRAP1 (IntAct/BioGRID) [PMID 26496610]; UBC (BioGRID) [PMID 20603015, 20935496]; WDR75 (IntAct/BioGRID) [PMID 26496610]; YWHAE (BioGRID) [PMID 20603015]; YWHAZ (BioGRID) [PMID 20603015]; ZNF703 (IntAct/BioGRID) [PMID 25659891, 27880917].